PMC10134361-CAM4-12-8083-s004.docx-0-BMPR1A BMPR1A
Homo sapiens, Enrichr library Rummagene kinases

Study: PMC10134361
Set type: gene sets mined from supplementary tables of open-access papers
Resource: https://rummagene.com/

Genes (39):
- CDKN1C (cyclin dependent kinase inhibitor 1C)
- CHEK1 (checkpoint kinase 1)
- BTK (Bruton tyrosine kinase)
- CDK8 (cyclin dependent kinase 8)
- CDKN2C (cyclin dependent kinase inhibitor 2C)
- CDKN1B (cyclin dependent kinase inhibitor 1B)
- CD74 (CD74 molecule)
- CREBBP (CREB binding lysine acetyltransferase)
- CDK12 (cyclin dependent kinase 12)
- CDKN2A (cyclin dependent kinase inhibitor 2A)
- CDKN1A (cyclin dependent kinase inhibitor 1A)
- CDK4 (cyclin dependent kinase 4)
- BUB1B (BUB1 mitotic checkpoint serine/threonine kinase B)
- CCNE1 (cyclin E1)
- BRD4 (bromodomain containing 4)
- BRIP1 (BRCA1 interacting DNA helicase 1)
- CDC73 (cell division cycle 73)
- CDKN2B (cyclin dependent kinase inhibitor 2B)
- CD274 (CD274 molecule)
- CDK10 (cyclin dependent kinase 10)
- BTG2 (BTG anti-proliferation factor 2)
- EMSY (EMSY transcriptional repressor, BRCA2 interacting)
- CEP57 (centrosomal protein 57)
- CRKL (CRK like proto-oncogene, adaptor protein)
- CHEK2 (checkpoint kinase 2)
- CASP8 (caspase 8)
- BRCA2 (BRCA2 DNA repair associated)
- CHD4 (chromodomain helicase DNA binding protein 4)
- BRCA1 (BRCA1 DNA repair associated)
- CSF1R (colony stimulating factor 1 receptor)
- CCND1 (cyclin D1)
- CEBPA (CCAAT enhancer binding protein alpha)
- CDK6 (cyclin dependent kinase 6)
- CHD8 (chromodomain helicase DNA binding protein 8)
- BRAF (B-Raf proto-oncogene, serine/threonine kinase)
- CDA (cytidine deaminase)
- CDH1 (cadherin 1)
- CBL (Cbl proto-oncogene)
- CBLB (Cbl proto-oncogene B)
